Organism: Saccharomyces cerevisiae S288C
Source: Gene Ontology annotations
Aspect: biological process
Evidence codes: IBA biological aspect of ancestor; IEA electronic annotation; IMP mutant phenotype

Genes annotated directly (11):
- ERP4 (Erp4p): involved in, IBA
- EPS1 (protein disulfide isomerase EPS1): involved in, IMP PMID:10545109
- ERD1 (Erd1p): involved in, IMP PMID:2178921
- ERP3 (Erp3p): involved in, IBA
- ERP1 (Erp1p): involved in, IMP (has input KAR2) PMID:10359606
- BST1 (Bst1p): involved in, IMP PMID:8862519
- EMP24 (Emp24p): involved in, IMP PMID:8862519; IBA
- RER1 (protein retrieval receptor): involved in, IMP PMID:8707815; IBA
- ERD2 (Erd2p): involved in, IEA; IBA
- ERP2 (Erp2p): involved in, IMP (has input KAR2) PMID:10359606; IBA
- YOS9 (Yos9p): involved in, IBA

GO term: protein retention in ER lumen
The retention in the endoplasmic reticulum (ER) lumen of soluble resident proteins. Sorting receptors retrieve proteins with ER localization signals, such as KDEL and HDEL sequences or some transmembrane domains, that have escaped to the cis-Golgi network and return them to the ER. Abnormally folded proteins and unassembled subunits are also selectively retained in the ER.
Identifier: GO:0006621
Parent terms: is a maintenance of protein localization in endoplasmic reticulum
